microRNA set: Pak4
Species: Mus musculus
Database: miEAA, miRTarBase mature

microRNAs (2):
mmu-miR-342-3p, mmu-miR-377-3p
